ectopic hair growth
Mus musculus, Mouse Genome Informatics, Mammalian Phenotype annotations of single-gene genotypes

positional abnormality of hair

Identifier: MP:0000426
Synonyms: heterotopic hair growth
Parent terms: is a abnormal hair growth

Genes whose perturbation gives this phenotype (1):
- Eh (hairy ears): Eh/Eh<+>
